Transcription factor: E2f3 (E2F transcription factor 3) (part 2 of 2)
Species: Mus musculus
Database: TFLink, small- and large-scale evidence

Targets, continued:
Mrpl30, Mrpl32, Mrpl34, Mrpl38, Mrpl39, Mrpl4, Mrpl40, Mrpl41, Mrpl42, Mrpl43, Mrpl45, Mrpl48, Mrpl49, Mrpl50, Mrpl51, Mrpl57, Mrps10, Mrps12, Mrps17, Mrps18c, Mrps2, Mrps23, Mrps24, Mrps26, Mrps27,
Mrps7, Mrps9, Mrs2, Mrtfa, Mrtfb, Msantd2, Msantd4, Msh2, Msh3, Msh4, Msh5, Msh6, Msl1, Msl2, Msmo1, Msn, Msrb3, Msto1, Msx2, Mt-Cyb, Mta2, Mta3, Mtap, Mtbp, Mtch1,
Mtch2, Mtcl1, Mtcl2, Mtco1, Mtco2, Mtdh, Mterf3, Mtf2, Mtfr1, Mtg2, Mthfd1, Mthfd2, Mthfd2l, Mtmr12, Mtmr14, Mtmr2, Mtmr3, Mtmr4, Mtnap1, Mtnd1, Mtnd2, Mtnd3, Mtnd4, Mtnd4l, Mtnd5,
Mtnd6, Mto1, Mtres1, Mtrex, Mtrf1l, Mtrr, Mtss1, Mttp, Mtus1, Mtx1, Mtx2, Mucl2, Mus81, Mutyh, Mvb12b, Mvk, Mx2, Mxd3, Mxd4, Mxi1, Mxra7, Myb, Mybl2, Myc, Mycbp2,
Mycl, Mycn, Mydgf, Myef2, Myg1, Myh13, Myh14, Myh9, Myl12a, Myl6b, Mylk, Myo18a, Myo19, Myo1b, Myo1c, Myo1d, Myo1g, Myo5a, Myo5c, Myo6, Myo9a, Myo9b, Myorg, Myrf, Mysm1,
Mzt1, N4bp1, N4bp2, N4bp2l2, N4bp3, Naa10, Naa11, Naa12, Naa15, Naa16, Naa35, Naa40, Naa50, Naa60, Nab1, Nab2, Nabp1, Nabp2, Naca, Nacc2, Nadk, Nadk2, Nadsyn1, Naf1, Nagk,
Nagpa, Nampt, Nanos1, Nans, Nap1l1, Nap1l4, Napepld, Naprt, Nars1, Nasp, Natd1, Nav1, Nav2, Nbea, Nbeal1, Nbeal2, Nbl1, Nbn, Nbr1, Ncam1, Ncapd2, Ncapg, Ncapg2, Ncaph, Ncaph2,
Ncbp2, Ncbp2as2, Ncbp3, Nck1, Nck2, Nckipsd, Ncln, Ncoa2, Ncoa5, Ncoa6, Ncoa7, Ncor2, Ncs1, Ncstn, Ndc1, Ndc80, Nde1, Ndfip1, Ndfip2, Ndrg1, Ndrg3, Ndst3, Ndufa13, Ndufa5, Ndufab1,
Ndufaf2, Ndufaf3, Ndufaf5, Ndufb8, Ndufb9, Ndufs7, Ndufs8, Ndufv1, Ndufv2, Ndufv3, Necab1, Nectin3, Nedd1, Nedd4, Nedd4l, Nedd9, Negr1, Neil3, Nek1, Nek2, Nek3, Nek6, Nelfa, Nelfb, Nemp1,
Nemp2, Nenf, Net1, Neu1, Neurl1b, Neurl4, Nexn, Nfatc2ip, Nfatc3, Nfe2l2, Nfia, Nfib, Nfic, Nfil3, Nfix, Nfkbia, Nfkbil1, Nfkbiz, Nfx1, Nfxl1, Nfya, Nfyb, Nfyc, Ngef, Ngly1,
Nherf1, Nherf2, Nhlrc2, Nhp2, Nhsl1, Niban2, Nid2, Nin, Nipa2, Nipbl, Nipsnap2, Nipsnap3b, Nisch, Nkap, Nkiras1, Nkiras2, Nktr, Nle1, Nlgn2, Nlgn3, Nlk, Nln, Nme1, Nme2, Nme6,
Nmral1, Nmt2, Nnt, Noa1, Noc2l, Noc4l, Nod1, Nol4l, Nol8, Nol9, Nolc1, Nop10, Nop2, Nop56, Nop58, Nopchap1, Nos1ap, Notch1, Nova1, Nox1, Nox3, Noxo1, Npat, Npc1, Npc2,
Npcd, Npepps, Nphp1, Nphp4, Npm1, Npnt, Nptn, Nptx1, Nptx2, Nptxr, Nr1d2, Nr1h3, Nr2c2, Nr2f6, Nr4a2, Nr4a3, Nr6a1, Nrbf2, Nrcam, Nrep, Nrf1, Nrg4, Nrip1, Nrip3, Nrm,
Nrsn1, Nrtn, Nsd2, Nsd3, Nsf, Nsg1, Nsl1, Nsmce1, Nsmce2, Nsmce3, Nsmce4a, Nsun3, Nsun5, Nsun6, Nt5c1a, Nt5c2, Nt5c3, Nt5c3b, Ntan1, Ntn1, Ntn3, Nuak1, Nubp1, Nubp2, Nubpl,
Nucks1, Nucleolin, Nudc, Nudcd1, Nudcd2, Nudt1, Nudt19, Nudt2, Nudt22, Nudt3, Nudt4, Nudt5, Nudt8, Nudt9, Nuf2, Nufip1, Nufip2, Numb, Nup107, Nup133, Nup153, Nup155, Nup188, Nup205, Nup210,
Nup214, Nup35, Nup50, Nup54, Nup58, Nup85, Nup88, Nup93, Nusap1, Nutf2, Nvl, Nxf1, Nxn, Nxph3, Nxt1, Nxt2, Nyap1, Nynrin, Oaf, Oard1, Oasl1, Oaz1, Obi1, Obscn, Obsl1,
Ocel1, Odad3, Odc1, Odf2l, Odr4, Ogdh, Ogfod2, Ogfod3, Ogfr, Ogfrl1, Ogg1, Oip5, Ola1, Olfml3, Onecut1, Opa1, Opa3, Opn3, Optn, Or12j2, Or2ag12, Or2w1b, Or4b13, Or4s2b, Or51a7,
Or5b21, Or5m12, Or7a39, Or8d2b, Orc1, Orc2, Orc4, Orc5, Ormdl1, Osbp, Osbpl1a, Osbpl2, Osbpl3, Osbpl6, Osbpl7, Osbpl8, Oscp1, Oser1, Osgep, Osgin2, Ost4, Ostm1, Otop1, Otub2, Otud1,
Otud4, Otud7b, Otulin, Otulinl, Otx1, Oxct1, Oxr1, Oxsm, Oxsr1, P3h3, P4ha2, P4ha3, P4hb, P4htm, Pa2g4, Pabir1, Pabir2, Pabpc1, Pabpc4, Pacs1, Pacs2, Pacsin2, Pacsin3, Pafah1b1, Pafah1b2,
Pafah1b3, Pafah2, Pag1, Pagr1a, Pagr1b, Paics, Paip1, Paip2b, Pak1, Pak4, Palb2, Palld, Palm, Palm3, Pals1, Pals2, Pam, Pan2, Pan3, Pank2, Panx1, Paox, Papola, Papolg, Papss1,
Paqr3, Paqr4, Pard3, Pard3b, Pard6b, Pard6g, Parp11, Parp12, Parp2, Parp4, Pars2, Parvb, Pask, Pate11, Pate2, Patl1, Patz1, Pawr, Pax6, Paxbp1, Paxip1, Paxx, Pbk, Pbld1, Pbld2,
Pbrm1, Pbx3, Pbx4, Pcbd2, Pcbp1, Pcbp2, Pcbp3, Pcbp4, Pcdh1, Pcdh10, Pcdh18, Pcdhgc4, Pced1a, Pcgf5, Pcid2, Pcif1, Pclaf, Pclo, Pcmt1, Pcmtd1, Pcna, Pcnp, Pcnt, Pcnx3, Pcnx4,
Pcsk6, Pcsk7, Pcx, Pcyox1l, Pcyt2, Pdap1, Pdcd10, Pdcd2, Pdcd7, Pde12, Pde3b, Pde4b, Pde4dip, Pde6d, Pde7a, Pde7b, Pde8a, Pde8b, Pdia3, Pdia4, Pdia5, Pdia6, Pdik1l, Pdk1, Pdk3,
Pdlim1, Pdlim2, Pdlim5, Pdlim7, Pdp1, Pdp2, Pdpr, Pdrg1, Pds5a, Pds5b, Pdxdc1, Pdxk, Pdxp, Pdzd11, Pdzd2, Pdzd4, Pdzd8, Pdzrn3, Pea15a, Peak1, Pebp1, Pecr, Peds1, Peg12, Peli1,
Pelo, Pelp1, Pemt, Pepd, Per2, Pet117, Pex10, Pex11b, Pex12, Pex14, Pex5l, Pex7, Pfas, Pfkfb1, Pfkfb2, Pfkfb3, Pfkfb4, Pfkl, Pfkm, Pfkp, Pgam5, Pgap1, Pgap2, Pgbd1, Pgbd5,
Pgghg, Pgk1, Pgls, Pgm2l1, Pgm3, Pgp, Pgrmc2, Pgs1, Phactr2, Phactr4, Phb2, Pheta1, Phf1, Phf10, Phf12, Phf13, Phf14, Phf19, Phf20, Phf20l1, Phf21a, Phf21b, Phf23, Phf24, Phf3,
Phf5a, Phf6, Phf7, Phip, Phkb, Phlda3, Phldb1, Phldb2, Phlpp1, Phlpp2, Phospho1, Phrf1, Phtf1, Phtf2, Phyhipl, Phykpl, Pi4k2a, Pi4ka, Pias1, Pias2, Pias3, Pias4, Picalm, Pidd1, Piezo1,
Piga, Pigb, Pigf, Pigg, Pigl, Pigm, Pigo, Pigq, Pigt, Pigu, Pigv, Pigw, Pigx, Pih1d1, Pik3c2a, Pik3c2b, Pik3c3, Pik3cb, Pik3ip1, Pik3r1, Pik3r2, Pim3, Pip4k2a, Pip4k2b, Pip4k2c,
Pip4p1, Pip5k1b, Pir, Pithd1, Pitpna, Pitpnb, Pitpnm2, Pitrm1, Pitx1, Pitx3, Pja1, Pja2, Pjvk, Pkd2, Pkdcc, Pkdrej, Pkig, Pkmyt1, Pkn1, Pkn2, Pkn3, Pknox1, Pla2g12a, Plaa, Plaat3,
Plaat5, Plag1, Plagl1, Plagl2, Plbd2, Plcb3, Plcb4, Plce1, Plcg1, Plch1, Plcl1, Plcl2, Pld3, Plec, Plek2, Plekha1, Plekha2, Plekha5, Plekha8, Plekhf2, Plekhg1, Plekhg2, Plekhg5, Plekhh3, Plekhj1,
Plekhm2, Plekho1, Plin3, Plk1, Plk3, Plpp1, Plpp2, Plpp5, Plrg1, Pltp, Plxdc1, Plxnb1, Pmaip1, Pmepa1, Pmf1, Pml, Pmm1, Pmm2, Pmp2, Pmp22, Pmpca, Pms1, Pms2, Pnkd, Pnma1,
Pnn, Pnpla6, Pnpla7, Pnpo, Pnpt1, Pnrc1, Pnrc2, Poc1a, Poc1b, Podxl, Podxl2, Pofut1, Pogk, Pola1, Pola2, Pold1, Pold2, Pold3, Poldip2, Poldip3, Pole, Pole2, Pole3, Pole4, Polg,
Polh, Poli, Polm, Poln, Polq, Polr1e, Polr1g, Polr2a, Polr2b, Polr2c, Polr2f, Polr2i, Polr2j, Polr2m, Polr3c, Polr3e, Polr3h, Polrmt, Pom121, Pomgnt1, Pomt1, Pomt2, Pon3, Pop7, Popdc2,
Pot1a, Pou2f1, Ppa1, Ppa2, Ppan, Ppara, Ppargc1b, Ppat, Ppcdc, Ppcs, Ppdpf, Ppfia1, Ppfia3, Ppfibp1, Ppfibp2, Pphln1, Ppia, Ppib, Ppic, Ppid, Ppie, Ppif, Ppig, Ppih, Ppil1,
Ppil4, Ppip5k1, Ppm1a, Ppm1b, Ppm1d, Ppm1g, Ppm1l, Ppm1m, Ppme1, Ppox, Ppp1cb, Ppp1cc, Ppp1r12a, Ppp1r12c, Ppp1r13b, Ppp1r13l, Ppp1r14b, Ppp1r14d, Ppp1r15b, Ppp1r16a, Ppp1r18, Ppp1r1b, Ppp1r2, Ppp1r21, Ppp1r26,
Ppp1r36dn, Ppp1r37, Ppp1r3e, Ppp1r3f, Ppp1r7, Ppp1r8, Ppp2r1a, Ppp2r2c, Ppp2r2d, Ppp2r3a, Ppp2r5a, Ppp2r5c, Ppp2r5d, Ppp3ca, Ppp3cc, Ppp3r1, Ppp4r1, Ppp4r2, Ppp4r3a, Ppp4r4, Ppp5c, Ppp6r1, Ppp6r3, Pprc1, Ppwd1,
Pradc1, Prag1, Prcc, Prcp, Prdm11, Prdm15, Prdm4, Prdm9, Prdx1, Prdx2, Prdx3, Prdx4, Prelid3a, Prelid3b, Prep, Prepl, Prex1, Prex2, Prickle1, Prickle3, Prim1, Prim2, Prima1, Primpol, Prkaa1,
Prkaa2, Prkab1, Prkab2, Prkaca, Prkacb, Prkag1, Prkag2, Prkar2a, Prkar2b, Prkca, Prkcb, Prkce, Prkci, Prkd1, Prkdc, Prkn, Prkra, Prmt3, Prmt5, Prmt7, Prn, Prnp, Prok2, Prokr1, Pros1,
Proser2, Prpf18, Prpf19, Prpf3, Prpf31, Prpf38a, Prpf38b, Prpf4, Prpf40a, Prpf40b, Prpf4b, Prps1, Prps1l3, Prps2, Prpsap1, Prr11, Prr13, Prr14, Prr14l, Prr3, Prr7, Prrg1, Prrx2, Prss23, Psap,
Psat1, Psd4, Psen2, Psenen, Psip1, Pskh1, Psma1, Psma2, Psma4, Psma7, Psmb2, Psmb8, Psmb9, Psmc2, Psmc3, Psmc3ip, Psmc4, Psmd1, Psmd12, Psmd13, Psmd3, Psmd5, Psmd6, Psmf1, Psmg2,
Psmg3, Ptbp1, Ptbp2, Ptbp3, Ptcd1, Ptcd2, Ptch1, Ptdss2, Pten, Ptger4, Ptges2, Ptges3, Ptgfrn, Ptgr3, Ptk2, Ptk7, Ptma, Ptms, Ptn, Ptp4a1, Ptp4a2, Ptp4a3, Ptpdc1, Ptpn1, Ptpn11,
Ptpn12, Ptpn13, Ptpn14, Ptpn18, Ptpn2, Ptpn21, Ptpn23, Ptpn3, Ptpn4, Ptpra, Ptprd, Ptpre, Ptprf, Ptprg, Ptprk, Ptprm, Ptprs, Ptpru, Ptprz1, Ptrh2, Ptrhd1, Pts, Puf60, Pum2, Pura,
Purb, Purg, Pus7, Pusl1, Pwp2, Pwwp2a, Pwwp2b, Pwwp3a, Pwwp3b, Pxdc1, Pxk, Pxmp2, Pxylp1, Pycard, Pycr1, Pygo1, Pyroxd2, Qki, Qpctl, Qrfprl, Qrsl1, Qser1, Qsox2, Qtgal, Qtrt2,
R3hcc1l, R3hdm1, R3hdm2, R3hdm4, Rab10, Rab11a, Rab11fip1, Rab11fip2, Rab11fip3, Rab11fip4, Rab11fip5, Rab12, Rab15, Rab1a, Rab22a, Rab23, Rab35, Rab37, Rab3a, Rab3d, Rab3gap2, Rab3ip, Rab40c, Rab43, Rab5c,
Rab6a, Rab6b, Rab7, Rab8a, Rab8b, Rabep2, Rabgap1, Rabgap1l, Rabggtb, Rabl6, Rac1, Racgap1, Rad17, Rad18, Rad21, Rad23a, Rad23b, Rad50, Rad51, Rad51ap1, Rad51b, Rad51c, Rad54b, Rad54l, Rad9a,
Rad9b, Radil, Raf1, Rai1, Rala, Ralb, Ralbp1, Ralgds, Ralgps1, Raly, Ramac, Ramp1, Ran, Ranbp1, Ranbp17, Ranbp2, Ranbp3, Ranbp9, Rangap1, Rap1b, Rap1gap, Rap1gds1, Rap2a, Rapgef2, Rapgef6,
Raph1, Rara, Rarg, Rars1, Rasa1, Rasa2, Rasa3, Rasal2, Rasd2, Rasgef1c, Rasl11a, Rasl2-9, Rassf1, Rassf3, Raver1, Raver2, Rb1, Rbak, Rbbp4, Rbbp5, Rbbp7, Rbbp8, Rbfa, Rbfox2, Rbks,
Rbl1, Rbm12, Rbm14, Rbm15, Rbm17, Rbm24, Rbm25, Rbm26, Rbm28, Rbm3, Rbm33, Rbm38, Rbm39, Rbm47, Rbm4b, Rbm5, Rbm6, Rbm7, Rbm8a, Rbms1, Rbms2, Rbmxl1, Rbpj, Rbpms, Rbsn,
Rbx1, Rcan1, Rcan2, Rcan3, Rcbtb1, Rcbtb2, Rcc1, Rcc2, Rccd1, Rce1, Rcl1, Rcn1, Rdh10, Rdh13, Rdh16, Rdh5, Rdm1, Recql, Recql4, Recql5, Reep5, Reg1, Reg3g, Relb, Rell1,
Relt, Repin1, Reps1, Rer1, Rere, Rest, Retreg1, Retreg2, Retreg3, Rev1, Rev3l, Rex1bd, Rexo2, Rexo5, Rfc1, Rfc2, Rfc3, Rfc4, Rfc5, Rffl, Rfk, Rflnb, Rfng, Rftn1, Rfwd3,
Rfx1, Rfx2, Rfx3, Rfx5, Rfx7, Rfxap, Rgcc, Rgl1, Rgl2, Rgma, Rgmb, Rgp1, Rgs10, Rgs2, Rgs3, Rgs6, Rgs9, Rhbdd1, Rhbdd3, Rhbdf1, Rhbdf2, Rheb, Rhebl1, Rhno1, Rhoa,
Rhobtb1, Rhobtb3, Rhoc, Rhod, Rhog, Rhoj, Rhoq, Rhot2, Rhou, Ribc1, Ribc2, Ric1, Ric8b, Rictor, Rif1, Rin3, Riok2, Riox2, Ripk1, Rmc1, Rmi1, Rmi2, Rmnd1, Rmnd5a, Rnaseh1,
Rnaseh2a, Rnaseh2b, Rnd2, Rnf10, Rnf103, Rnf11, Rnf111, Rnf115, Rnf121, Rnf123, Rnf126, Rnf130, Rnf133, Rnf139, Rnf14, Rnf141, Rnf144a, Rnf145, Rnf146, Rnf149, Rnf157, Rnf166, Rnf167, Rnf168, Rnf169,
Rnf170, Rnf187, Rnf19a, Rnf19b, Rnf2, Rnf208, Rnf212, Rnf214, Rnf215, Rnf217, Rnf220, Rnf227, Rnf24, Rnf26, Rnf31, Rnf38, Rnf4, Rnf41, Rnf44, Rnf5, Rnf7, Rnf8, Rnft1, Rnmt, Rnpepl1,
Rnps1, Ro60, Rock1, Rock2, Rom1, Ror2, Rora, Rpa1, Rpa3, Rpain, Rpap1, Rpe, Rpf1, Rpgrip1l, Rpia, Rpl10, Rpl10a, Rpl11, Rpl15, Rpl18, Rpl18a, Rpl22, Rpl22l1, Rpl23, Rpl24,
Rpl27a, Rpl29, Rpl3, Rpl31, Rpl34, Rpl35, Rpl35a, Rpl39, Rpl4, Rpl41, Rpl7, Rpl7a, Rplp0, Rplp2, Rpn1, Rpp25l, Rprd1a, Rprd1b, Rprd2, Rps11, Rps15, Rps15a, Rps16, Rps17, Rps19,
Rps2, Rps20, Rps27l, Rps3, Rps3a1, Rps6ka1, Rps6ka3, Rps6ka4, Rps6ka5, Rps8, Rpsa, Rpusd1, Rpusd4, Rrad, Rragc, Rrbp1, Rrm1, Rrm2, Rrn3, Rrp1b, Rrp7a, Rrp8, Rrs1, Rsbn1, Rsf1,
Rsl1d1, Rsl24d1, Rspry1, Rsrc1, Rsrc2, Rsrp1, Rtcb, Rtel1, Rtf1, Rtkn2, Rtl8b, Rtn2, Rtn3, Rtn4ip1, Rtn4r, Rubcn, Rufy2, Rufy3, Rufy4, Rundc3b, Runx1t1, Runx2, Rusc1, Rusc2, Rusf1,
Ruvbl2, Rwdd2a, Rwdd3, Rxra, Rxrb, Rxylt1, Rybp, Ryk, S100a10, S100a3, S100pbp, S1pr2, Saal1, Sac3d1, Sack1b, Sack1d, Sack1h, Sacs, Sae1, Safb, Safb2, Sall4, Samd1, Samd13, Samd15,
Samd4, Samd5, Samd8, Samhd1, Sanbr, Sap25, Sap30bp, Sapcd2, Sars2, Sart1, Sart3, Sash3, Sass6, Satb1, Satb2, Sav1, Saxo6, Saysd1, Sbf1, Sbf2, Sbk1, Sc5d, Scaf1, Scaf11, Scaf4,
Scaf8, Scamp3, Scamp4, Scamp5, Scarb1, Scarb2, Scfd2, Scg5, Schip1, Scin, Sclt1, Scmh1, Scp2, Scrib, Scrn2, Scrt1, Sdc1, Sdc4, Sdcbp, Sdccag8, Sdf2l1, Sdf4, Sdha, Sdhaf2, Sdhaf3,
Sdhb, Sdk1, Sec11a, Sec11c, Sec14l1, Sec16a, Sec22a, Sec23a, Sec23b, Sec24a, Sec24b, Sec24d, Sec61a1, Sec61a2, Sec62, Sec63, Secisbp2, Secisbp2l, Seh1l, Sel1l3, Sele, Selenbp1, Selenof, Selenoh, Selenoi,
Selenon, Selenos, Selp, Sema3c, Sema3f, Sema3g, Sema4b, Sema4d, Sema5a, Senp1, Senp2, Senp3, Senp5, Senp6, Senp8, Sephs1, Septin10, Septin11, Septin2, Septin3, Septin5, Septin7, Septin8, Septin9, Serbp1,
Serf1, Serf2, Sergef, Serhl, Serp1, Serp2, Serpina1f, Serpinb6a, Serpine2, Serpini1, Sertad1, Sertad2, Sesn1, Sesn3, Sestd1, Set, Setbp1, Setd1a, Setd1b, Setd2, Setd3, Setd5, Setd6, Setdb2, Setx,
Sf1, Sf3a2, Sf3a3, Sf3b1, Sf3b3, Sfi1, Sfmbt1, Sfpq, Sfr1, Sfrp1, Sfswap, Sfxn1, Sgca, Sgcd, Sgf29, Sgip1, Sgk3, Sgms1, Sgo1, Sgo2, Sgpl1, Sgpp1, Sgsm2, Sgtb, Sh2b2,
Sh2b3, Sh3bgrl2, Sh3bgrl3, Sh3bp1, Sh3bp4, Sh3bp5, Sh3d19, Sh3gl1, Sh3gl2, Sh3gl3, Sh3glb1, Sh3glb2, Sh3kbp1, Sh3pxd2a, Sh3pxd2b, Sh3rf1, Shank3, Sharpin, Shb, Shc1, Shcbp1, Shcbp1l, Shf, Shfl, Shisa4,
Shld2, Shmt1, Shoc2, Shprh, Shq1, Shroom3, Siae, Siah1b, Sik1, Sik2, Sik3, Sin3a, Sin3b, Sinhcaf, Sipa1, Sipa1l1, Sir2l1, Siral2, Sirpa, Sirt1, Sirt3, Sirt6, Sirt7, Siva1, Six5,
Ska1, Ska2, Ski, Skic2, Skic8, Skil, Skor1, Skp2, Slain1, Slbp, Slc10a4, Slc10a7, Slc11a2, Slc12a2, Slc12a4, Slc12a5, Slc12a6, Slc12a7, Slc15a4, Slc16a1, Slc16a10, Slc16a3, Slc16a6, Slc17a1, Slc17a5,
Slc17a9, Slc18a1, Slc19a2, Slc1a1, Slc1a5, Slc20a1, Slc20a2, Slc22a15, Slc22a4, Slc22a5, Slc23a2, Slc24a2, Slc25a10, Slc25a11, Slc25a12, Slc25a14, Slc25a16, Slc25a19, Slc25a20, Slc25a22, Slc25a25, Slc25a27, Slc25a28, Slc25a29, Slc25a32,
Slc25a39, Slc25a4, Slc25a40, Slc25a42, Slc25a5, Slc25a51, Slc26a6, Slc26a8, Slc29a1, Slc29a2, Slc29a3, Slc2a1, Slc30a1, Slc30a4, Slc30a5, Slc30a9, Slc31a1, Slc35a3, Slc35a4, Slc35a5, Slc35b2, Slc35c1, Slc35d1, Slc35d2, Slc35e1,
Slc35e3, Slc35g1, Slc37a2, Slc38a10, Slc38a2, Slc39a1, Slc39a13, Slc39a14, Slc39a3, Slc39a7, Slc39a9, Slc3a2, Slc41a2, Slc43a2, Slc43a3, Slc44a1, Slc45a4, Slc46a2, Slc4a11, Slc4a2, Slc4a4, Slc4a7, Slc60a1, Slc60a2b, Slc61a1,
Slc66a1, Slc66a2, Slc67a1, Slc6a17, Slc6a20a, Slc6a20b, Slc6a6, Slc72a1, Slc75a1, Slc7a1, Slc7a3, Slc7a5, Slc7a6, Slc7a6os, Slc9a1, Slc9a2, Slc9a3, Slc9a5, Slc9a8, Slc9d1, Slco3a1, Slco4a1, Slf1, Slf2, Slfn4,
Slfn9, Slirp, Slit1, Slit2, Slk, Slpi, Sltm, Slx4, Slx4ip, Slx9, Smad1, Smad2, Smad3, Smad4, Smad5, Smad6, Smad7, Smad9, Smap1, Smap2, Smarca4, Smarcc1, Smarcc2, Smarcd1, Smarcd2,
Smarcd3, Smarce1, Smc1a, Smc1b, Smc2, Smc3, Smc4, Smc5, Smc6, Smchd1, Smdt1, Smg1, Smg5, Smg6, Smg7, Smg9, Smim10l2a, Smim12, Smim14, Smim19, Smim29, Smim33, Smim7, Smim8, Smpd4,
Smpdl3b, Smpx, Smtnl2, Smurf1, Smurf2, Smyd2, Smyd3, Smyd4, Snai1, Snai2, Snapc2, Snapin, Snd1, Snhg16, Snip1, Snn, Snrk, Snrnp40, Snrnp48, Snrpa1, Snrpb, Snrpb2, Snrpd1, Snrpd3, Snrpe,
Snrpg, Sntb2, Snu13, Snx1, Snx13, Snx14, Snx17, Snx18, Snx2, Snx21, Snx24, Snx25, Snx27, Snx29, Snx3, Snx30, Snx5, Snx6, Snx7, Snx8, Socs2, Socs3, Socs4, Socs6, Socs7,
Sod1, Sod2, Son, Sorcs1, Sorcs2, Sos2, Sowahc, Sox11, Sox12, Sox4, Sox7, Sp1, Sp140l2, Sp2, Sp3, Sp4, Sp5, Spa17, Spaca3, Spaca9, Spag4, Spag5, Spag9, Spart, Spast,
Spata1, Spata13, Spata20, Spata6, Spata6l, Spats2, Spats2l, Spc24, Spc25, Spcs3, Spdl1, Spdya, Spdye4b, Specc1, Specc1l, Spg21, Spg7, Sphk2, Spice1, Spidr, Spin1, Spire2, Spmip7, Spop, Sppl2b,
Sppl3, Spr, Spred1, Spred3, Spry1, Spry2, Spryd7, Spsb1, Spsb2, Spsb3, Spsb4, Sptan1, Sptbn1, Sptbn4, Sptlc1, Sptlc2, Sptssa, Spty2d1, Sqle, Sra1, Srbd1, Src, Srcap, Srcin1, Srd5a3,
Srebf1, Srebf2, Srl, Srm, Srp9, Srpk1, Srpk2, Srpra, Srr, Srrd, Srrm1, Srrm2, Srsf1, Srsf10, Srsf11, Srsf2, Srsf3, Srsf4, Srsf5, Srsf6, Srsf7, Srsf9, Ss18, Ss18l1, Ssb,
Ssbp2, Ssbp3, Ssh1, Ssh2, Ssmem1, Ssna1, Ssr1, Ssrp1, Ssu72, Ssx2ip, St13, St14, St3gal2, St3gal3, St3gal5, St3gal6, St7, St7l, St8sia2, Stag1, Stag2, Stag3, Stam, Stam2, Stambpl1,
Stard3nl, Stard4, Stard6, Stard7, Stard9, Stat6, Stau1, Stau2, Steap1, Steap2, Stil, Stim1, Stim2, Stimate, Stk10, Stk11, Stk11ip, Stk24, Stk3, Stk32c, Stk35, Stk38l, Stk39, Stk40, Stkld1,
Stmn1, Stn1, Ston2, Stox1, Strada, Strap, Strbp, Strip2, Strn4, Stt3a, Stt3b, Stx11, Stx12, Stx17, Stx1a, Stx2, Stx4a, Stxbp1, Stxbp3, Stxbp5, Stxbp6, Styk1, Styx, Suco, Suds3,
Sufu, Sugp2, Sugt1, Sulf2, Sumo1, Sumo2, Sumo3, Sun1, Sun2, Supt16, Supt3, Supt4a, Supt6, Surf4, Susd4, Susd6, Suv39h1, Suv39h2, Suz12, Sv2c, Svbp, Svil, Syce2, Syde2, Syk,
Sympk, Syna, Syncrip, Syndig1l, Syne2, Syne3, Syngr4, Synj2, Synpo, Sypl1, Syt10, Syt13, Syt7, Syt9, Szt2, Tab1, Tab2, Tacc1, Tacc3, Tada1, Tada2a, Tada2b, Taf1, Taf10, Taf12,
Taf15, Taf3, Taf4b, Taf5l, Taf6, Taf6l, Taf9, Tafa5, Tamm41, Tanc1, Tanc2, Tango6, Tank, Taok1, Taok2, Taok3, Tap1, Tapbp, Tapt1, Tarbp1, Tarbp2, Tardbp, Tars1, Tas1r1, Tasor,
Tasor2, Tasp1, Tatdn2, Tatdn3, Taz, Tbc1d1, Tbc1d10a, Tbc1d10b, Tbc1d13, Tbc1d14, Tbc1d15, Tbc1d20, Tbc1d24, Tbc1d2b, Tbc1d31, Tbc1d4, Tbc1d5, Tbc1d8, Tbc1d9, Tbc1d9b, Tbccd1, Tbcd, Tbck, Tbk1, Tbkbp1,
Tbl1x, Tbl1xr1, Tbl2, Tbp, Tbrg4, Tbx15, Tbx18, Tbx3, Tbxas1, Tc2n, Tcea1, Tceal6, Tceal9, Tcerg1, Tcf12, Tcf19, Tcf3, Tcf4, Tcf7, Tcf7l2, Tcirg1, Tcof1, Tcp1, Tcta, Tctn3,
Tdg, Tdp1, Tdp2, Tdrd3, Tdrd5, Tdrd7, Tead2, Tead3, Tecpr2, Tedc1, Tedc2, Teddm2, Tef, Telo2, Tenm3, Tent2, Tent4a, Tent5a, Tent5b, Terf1, Terf2, Terf2ip, Tesk2, Tesmin, Tet2,
Tet3, Tex14, Tex15, Tex2, Tex22, Tex261, Tex264, Tex30, Tex9, Tfam, Tfap4, Tfb1m, Tfb2m, Tfdp1, Tfdp2, Tfe3, Tfeb, Tfg, Tfip11, Tfpi, Tfpt, Tfrc, Tgfa, Tgfb1, Tgfbi,
Tgfbr1, Tgfbr2, Tgfbr3, Tgfbrap1, Tgs1, Thap12, Thap4, Thap7, Thbs3, Thbs4, Them4, Them6, Thoc3, Thoc6, Thoc7, Thop1, Thra, Thrap3, Thrb, Thsd4, Thsd7a, Tial1, Ticam1, Ticrr, Tigar,
Tigd2, Tigd5, Timcc, Timeless, Timm13, Timm17a, Timm50, Timm8a1, Timmdc1, Timp1, Timp2, Tinagl1, Tinf2, Tiparp, Tipin, Tiprl, Tirap, Tjap1, Tjp1, Tjp2, Tjp3, Tk1, Tkt, Tlcd1, Tlcd2,
Tlcd3a, Tle1, Tle2, Tle3, Tle5, Tlk1, Tlk2, Tm2d2, Tm2d3, Tm6sf2, Tm7sf2, Tm9sf1, Tm9sf2, Tm9sf3, Tm9sf4, Tma7, Tmbim1, Tmc6, Tmc8, Tmcc1, Tmcc2, Tmcc3, Tmco1, Tmco5a, Tmed2,
Tmed3, Tmed5, Tmed7, Tmeff2, Tmem106a, Tmem106b, Tmem106c, Tmem107, Tmem108, Tmem109, Tmem11, Tmem116, Tmem117, Tmem119, Tmem120a, Tmem120b, Tmem123, Tmem126b, Tmem128, Tmem129, Tmem132a, Tmem135, Tmem143, Tmem147, Tmem158,
Tmem164, Tmem165, Tmem167, Tmem167b, Tmem168, Tmem169, Tmem170, Tmem170b, Tmem175, Tmem177, Tmem178, Tmem179b, Tmem184b, Tmem185b, Tmem186, Tmem19, Tmem192, Tmem198, Tmem200b, Tmem201, Tmem208, Tmem209, Tmem214, Tmem220, Tmem222,
Tmem223, Tmem230, Tmem248, Tmem25, Tmem256, Tmem258, Tmem259, Tmem260, Tmem263, Tmem266, Tmem267, Tmem268, Tmem35b, Tmem38a, Tmem38b, Tmem41a, Tmem43, Tmem47, Tmem50b, Tmem54, Tmem60, Tmem63a, Tmem63b, Tmem65, Tmem67,
Tmem68, Tmem74b, Tmem79, Tmem80, Tmem86a, Tmem8b, Tmem91, Tmem92, Tmem94, Tmem9b, Tmie, Tmod1, Tmod3, Tmpo, Tmsb10, Tmtc2, Tmtc3, Tmtc4, Tmub1, Tmub2, Tmx1, Tmx4, Tnfaip3, Tnfaip8, Tnfaip8l1,
Tnfrsf11a, Tnfrsf12a, Tnfrsf1b, Tnfsf4, Tnip1, Tnip2, Tnk1, Tnk2, Tnks, Tnks2, Tnpo1, Tnrc18, Tnrc6c, Tns1, Tns4, Tob1, Tob2, Toe1, Togaram1, Tom1, Tomm20, Tomm40, Tomm6, Top2a, Top6bl,
Topbp1, Tor1a, Tor1aip1, Tor1aip2, Tor2a, Tpd52l2, Tpi1, Tpk1, Tpm1, Tpm2, Tpm3, Tpm4, Tpmt, Tpp2, Tppp, Tpr, Tprg1l, Tprn, Tpst1, Tpst2, Tpt1, Tra2a, Tra2b, Trabd, Tradd,
Traf2, Traf3, Traf4, Traf5, Traf7, Trafd1, Traip, Tram1, Tram2, Trappc1, Trappc10, Trappc11, Trappc2b, Trappc9, Trav3-4, Trav6-1, Triap1, Trib1, Trib2, Trim24, Trim27, Trim3, Trim35, Trim37, Trim39,
Trim44, Trim47, Trim59, Trim68, Triobp, Trip12, Trip13, Trir, Trmo, Trmt10a, Trmt13, Trmt2a, Trmt2b, Trmt6, Trnp1, Trnt1, Troap, Trp53, Trp53bp1, Trp53bp2, Trp53i11, Trp53i13, Trp53inp1, Trp53inp2, Trp73,
Trpm7, Trpm8, Trps1, Trpt1, Trub2, Tsc1, Tsc22d1, Tsc22d2, Tsen15, Tsen2, Tsen34, Tsen54, Tsfm, Tsga10, Tshz3, Tsku, Tsn, Tsnax, Tspan14, Tspan15, Tspan17, Tspan18, Tspan3, Tspan4, Tspan5,
Tspan7, Tspan8, Tsr1, Tsr3, Tssc4, Tssk4, Tstd2, Ttbk2, Ttc13, Ttc14, Ttc19, Ttc21a, Ttc28, Ttc32, Ttc34, Ttc39a, Ttc39d, Ttc41, Ttc8, Ttc9b, Ttc9c, Ttf1, Ttf2, Tti1, Ttk,
Ttl, Ttll1, Ttll10, Ttll12, Ttll4, Ttll5, Ttyh2, Ttyh3, Tuba1b, Tubb5, Tubb6, Tube1, Tubg1, Tubgcp2, Tubgcp3, Tubgcp4, Tubgcp6, Tuft1, Tulp4, Tusc3, Tut4, Tut7, Tvp23b, Twf1, Twf2,
Twnk, Twsg1, Txlna, Txn1, Txn2, Txndc11, Txndc12, Txndc16, Txndc17, Txndc5, Txndc9, Txnl1, Txnl4a, Tyms, Tyw1, Tzmp1, U2af1, U2af1l4, U2surp, Uap1, Uba2, Uba3, Uba52, Uba6, Ubac2,
Ubald1, Ubald2, Ubap2, Ubap2l, Ubb, Ubc, Ube2a, Ube2b, Ube2d1, Ube2d2a, Ube2d3, Ube2e2, Ube2e3, Ube2g1, Ube2g2, Ube2i, Ube2j1, Ube2j2, Ube2k, Ube2l3, Ube2m, Ube2n, Ube2o, Ube2q1, Ube2q2,
Ube2ql1, Ube2r2, Ube2s, Ube2t, Ube2v1, Ube2z, Ube3a, Ube3b, Ube3c, Ubl4a, Ubl5, Ubl7, Ubn1, Ubp1, Ubqln1, Ubqln2, Ubqln4, Ubr4, Ubr5, Ubr7, Ubtd1, Ubtd2, Ubxn2a, Ubxn2b, Ubxn4,
Ubxn7, Ubxn8, Uchl5, Uck1, Uck2, Ucp2, Ufd1, Ufm1, Ufsp2, Ugcg, Uggt1, Ugp2, Uhrf1, Uhrf2, Uimc1, Ulbp1, Ulk1, Ulk2, Ulk4, Umad1, Umodl1, Umps, Unc119, Unc119b, Unc5b,
Unc5cl, Unc5d, Ung, Upf1, Upf2, Upf3a, Upf3b, Upp2, Uqcc4, Uqcc5, Uqcrfs1, Uqcrh, Urb2, Urgcp, Uri1, Urod, Use1, Usf2, Usf3, Usp1, Usp10, Usp12, Usp15, Usp19, Usp2,
Usp22, Usp24, Usp25, Usp28, Usp30, Usp31, Usp32, Usp33, Usp34, Usp35, Usp37, Usp39, Usp4, Usp40, Usp42, Usp43, Usp45, Usp46, Usp47, Usp48, Usp49, Usp5, Usp53, Usp6nl, Usp8,
Usp9y, Uspl1, Ust, Utp14b, Utp15, Utp3, Utp4, Utp6, Uvssa, Uxs1, Uxt, Vac14, Vamp2, Vamp3, Vamp4, Vangl1, Vangl2, Vars1, Vash2, Vat1, Vat1l, Vcam1, Vcf1, Vcl, Vdac1,
Vdac2, Vdac3, Vegfa, Vegfb, Vegfc, Vezf1, Vgf, Vgll4, Vhl, Vipas39, Vipr1, Virma, Vkorc1, Vkorc1l1, Vldlr, Vma12, Vma21, Vmn1r4, Vmn1r51, Vmn1r75, Vmn2r57, Vmp1, Vopp1, Vpreb1a, Vps13a,
Vps13b, Vps13d, Vps16, Vps18, Vps26a, Vps26b, Vps26c, Vps28, Vps29, Vps35, Vps37a, Vps37b, Vps37c, Vps37d, Vps4a, Vps4b, Vps51, Vps54, Vps9d1, Vrk1, Vrk3, Vsig10, Vstm2a, Vti1a, Wac,
Wapl, Wasf2, Washc5, Wasl, Wbp1l, Wbp2, Wbp4, Wdcp, Wdfy1, Wdfy3, Wdhd1, Wdpcp, Wdr1, Wdr26, Wdr31, Wdr33, Wdr38, Wdr4, Wdr41, Wdr43, Wdr45, Wdr45b, Wdr47, Wdr48, Wdr5,
Wdr53, Wdr55, Wdr70, Wdr76, Wdr77, Wdr82, Wdr89, Wdr90, Wdr91, Wee1, Wfs1, Whr1, Whrn, Wipi1, Wipi2, Wiz, Wnk1, Wnk2, Wnt11, Wnt5a, Wnt9a, Wnt9b, Wrap53, Wrn, Wrnip1,
Wsb1, Wtap, Wtip, Wwc2, Wwox, Wwp1, Wwp2, Wwtr1, Xbp1, Xiap, Xndc1, Xntrpc, Xpc, Xpnpep1, Xpnpep3, Xpo1, Xpo4, Xpo5, Xpo6, Xpo7, Xpot, Xpr1, Xrcc1, Xrcc2, Xrcc3,
Xrcc4, Xrcc5, Xrcc6, Xrn1, Xtbd1, Xxylt1, Xylt1, Xylt2, Yaf2, Yap1, Yars1, Yars2, Ybx1, Ybx2, Ybx3, Yeats2, Yeats4, Yes1, Yif1b, Yipf1, Yipf2, Yipf5, Yjefn3, Yju2b, Ykt6,
Ylpm1, Yme1l1, Ypel1, Ypel3, Ypel5, Yrdc, Ythdc1, Ythdf1, Ythdf2, Ythdf3, Ywhab, Ywhae, Ywhag, Ywhah, Ywhaq, Ywhaz, Yy1, Zbed4, Zbtb1, Zbtb11, Zbtb12, Zbtb14, Zbtb16, Zbtb18, Zbtb20,
Zbtb21, Zbtb24, Zbtb25, Zbtb3, Zbtb34, Zbtb37, Zbtb41, Zbtb44, Zbtb46, Zbtb47, Zbtb48, Zbtb49, Zbtb5, Zbtb7a, Zbtb7b, Zbtb7c, Zbtb8os, Zc3h10, Zc3h12c, Zc3h14, Zc3h18, Zc3h3, Zc3h4, Zc3h6, Zc3h7a,
Zc3h8, Zc3hav1, Zcchc14, Zcchc17, Zcchc2, Zcchc24, Zcchc8, Zcrb1, Zcwpw1, Zdbf2, Zdhhc12, Zdhhc16, Zdhhc17, Zdhhc18, Zdhhc2, Zdhhc20, Zdhhc21, Zdhhc24, Zdhhc3, Zdhhc4, Zdhhc5, Zdhhc6, Zeb1, Zeb2, Zfand2a,
Zfand2b, Zfand3, Zfand4, Zfand5, Zfas1, Zfat, Zfp101, Zfp106, Zfp11, Zfp111, Zfp142, Zfp146, Zfp148, Zfp160, Zfp169, Zfp184, Zfp212, Zfp213, Zfp217, Zfp219, Zfp24, Zfp27, Zfp275, Zfp276, Zfp280b,
Zfp280d, Zfp316, Zfp318, Zfp326, Zfp346, Zfp367, Zfp36l2, Zfp382, Zfp383, Zfp384, Zfp386, Zfp39, Zfp395, Zfp397, Zfp41, Zfp414, Zfp422, Zfp423, Zfp428, Zfp438, Zfp444, Zfp449, Zfp451, Zfp46, Zfp472,
Zfp473, Zfp507, Zfp511, Zfp512, Zfp516, Zfp518b, Zfp521, Zfp523, Zfp524, Zfp53, Zfp553, Zfp592, Zfp597, Zfp598, Zfp609, Zfp612, Zfp62, Zfp622, Zfp628, Zfp629, Zfp637, Zfp639, Zfp64, Zfp644, Zfp652,
Zfp653, Zfp664, Zfp68, Zfp687, Zfp688, Zfp689, Zfp696, Zfp703, Zfp704, Zfp706, Zfp740, Zfp746, Zfp760, Zfp764, Zfp764l1, Zfp784, Zfp788, Zfp800, Zfp808, Zfp821, Zfp866, Zfp871, Zfp9, Zfp90, Zfp91,
Zfp954, Zfp961, Zfp972, Zfp980, Zfp982, Zfp984, Zfp985, Zfp988, Zfpl1, Zfpm1, Zfpm2, Zfr2, Zfx, Zfyve1, Zfyve19, Zfyve21, Zfyve27, Zfyve28, Zfyve9, Zgpat, Zgrf1, Zhx1, Zhx2, Zhx3, Zic1,
Zkscan1, Zkscan17, Zkscan2, Zmat1, Zmiz1, Zmiz2, Zmym1, Zmym4, Zmym6, Zmynd11, Zmynd12, Zmynd19, Znfx1, Zng1, Znhit1, Znhit6, Znrf2, Znrf3, Zranb1, Zranb2, Zranb3, Zscan21, Zscan22, Zscan29, Zswim5,
Zswim7, Zswim8, Zswim9, Zw10, Zwilch, Zwint, Zyx, Zzef1, Zzz3
